Organism: Homo sapiens
Source: Harmonizome dataset NURSA Protein-Protein Interactions
Set type: interacting protein
Association: protein-protein associations by co-occurrence of proteins in complexes recovered using IP-MS
Measurement: protein complex by immuno-precipitation followed by mass spectrometry

Genes (7):
SF3B4, SNRPA1, SF3B6, SF3A2, SF3B2, SF3B1, SF3A1

Gene list: SF3A3
splicing factor 3a, subunit 3, 60kDa. This gene encodes subunit 3 of the splicing factor 3a protein complex. The splicing factor 3a heterotrimer includes subunits 1, 2 and 3 and is necessary for the in vitro conversion of 15S U2 snRNP into an active 17S particle that performs pre-mRNA splicing. Subunit 3 interacts with subunit 1 through its amino-terminus while the zinc finger domain of subunit 3 plays a role in its binding to the 15S U2 snRNP. This gene has a pseudogene on chromosome 20. [provided by RefSeq, Jul 2008] (NCBI Entrez Gene Database, 10946)
Link: http://www.ncbi.nlm.nih.gov/gene/10946
